Organism: Mus musculus
Source: miEAA, miRWalk GO mature

microRNAs (1):
- mmu-miR-223-3p

microRNA set: GO0033683 nucleotide excision repair dna incision
